Waardenburg Syndrome
Homo sapiens, DisGeNET, curated associations

UMLS: C3266898
Class: Disease or Syndrome

Associated genes (6):
- PAX3 (paired box 3): score 0.80; CLINGEN, CTD, GENOMICS_ENGLAND; 12 papers
- MITF (melanocyte inducing transcription factor): score 0.70; GENOMICS_ENGLAND, ORPHANET; 2 papers
- SOX10 (SRY-box transcription factor 10): score 0.60; GENOMICS_ENGLAND, ORPHANET; 4 papers
- EDN3 (endothelin 3): score 0.54; GENOMICS_ENGLAND, ORPHANET; 2 papers
- EDNRB (endothelin receptor type B): score 0.53; GENOMICS_ENGLAND, ORPHANET; 1 papers
- SNAI2 (snail family transcriptional repressor 2): score 0.32; CLINGEN; 1 papers
